Organism: Homo sapiens
Source: miEAA, TransmiR Transcription factors precursor

microRNAs (65):
- hsa-mir-6805
- hsa-mir-5089
- hsa-mir-6859-3
- hsa-mir-6894
- hsa-mir-4638
- hsa-mir-5047
- hsa-mir-4512
- hsa-mir-1914
- hsa-mir-4258
- hsa-mir-580
- hsa-mir-3157
- hsa-mir-6878
- hsa-mir-6516
- hsa-mir-6758
- hsa-mir-1304
- hsa-mir-647
- hsa-mir-6851
- hsa-mir-611
- hsa-mir-922
- hsa-mir-4727
- hsa-mir-6529
- hsa-mir-4657
- hsa-mir-3648-2
- hsa-mir-5094
- hsa-mir-4520-2
- hsa-mir-10396a
- hsa-mir-5009
- hsa-mir-6797
- hsa-mir-4730
- hsa-mir-548e
- hsa-mir-12119
- hsa-mir-186
- hsa-mir-6733
- hsa-mir-4519
- hsa-mir-762
- hsa-mir-4485
- hsa-mir-3177
- hsa-mir-6751
- hsa-mir-3913-1
- hsa-mir-9901
- hsa-mir-4530
- hsa-mir-1302-10
- hsa-mir-663a
- hsa-mir-12136
- hsa-mir-4779
- hsa-mir-6791
- hsa-mir-21
- hsa-mir-5091
- hsa-mir-6831
- hsa-mir-3655
- hsa-mir-1236
- hsa-mir-6855
- hsa-mir-8077
- hsa-mir-6847
- hsa-mir-6837
- hsa-mir-6844
- hsa-mir-4723
- hsa-mir-3064
- hsa-mir-6895
- hsa-mir-6842
- hsa-mir-4999
- hsa-mir-3913-2
- hsa-mir-4515
- hsa-mir-4295
- hsa-mir-6505

microRNA set: ELK4
